# SJB2-043

Organism: Homo sapiens
Source: Probes & Drugs

Targets (4):
- REP: biochemical pActivity 6.25
- USP1 (ubiquitin specific peptidase 1): inhibitor; biochemical pActivity 6.26
- USP19 (ubiquitin specific peptidase 19): biochemical pActivity 6.26
- WDR48 (WD repeat domain 48): biochemical pActivity 6.26
